Organism: Drosophila melanogaster
Source: Alliance of Genome Resources disease annotations
Evidence codes: IEA electronic annotation

Associated genes (1):
- Gmap (Golgi microtubule-associated protein): implicated via orthology, IEA based on TRIP11 (Hsa), Trip11 (Mmu)

Disease: achondrogenesis type IA
An achondrogenesis that results in abnormal ossification of the located in vertebral column or located in spine.
Identifier: DOID:0080054
Synonyms: ACG1A; achondrogenesis, Houston-Harris type; achondrogenesis type 1A; Houston-Harris achondrogenesis
Parent terms: is a autosomal recessive disease; is a spinal disease; is a achondrogenesis; is a achondroplasia
